Organism: Homo sapiens
Source: Probes & Drugs

Targets (8):
- HPGD (15-hydroxyprostaglandin dehydrogenase): biochemical pActivity 4.75
- DAO (D-amino acid oxidase): biochemical pActivity 6.2
- PPO2: biochemical pActivity 5.6
- PPO1: biochemical pActivity 5.6
- AKR1B1 (aldo-keto reductase family 1 member B): biochemical pActivity 4.21
- PPO4: biochemical pActivity 5.6
- PPO3: biochemical pActivity 5.6
- TYR (tyrosinase): biochemical pActivity 5.47

Compound: PD002122
